Organism: Drosophila melanogaster
Source: FlyEnrichr library GO Biological Process 2018
Set type: genes annotated to a Gene Ontology biological process

Genes (140):
Rbp1-like, CG15747, CG11808, CG17266, Rbp4, SmF, Sxl, Pnn, qkr58E-1, B52, Dhx15, barc, Prp31, U2af50, Prp4k, CG16865, snRNP-U1-70K, CG3225, tra2, Prp5, SmE, Cmtr1, Prp16, CG31368, CG6209,
Sf3b3, RnpS1, Spf30, Sf3a2, Cypl, Brr2, Caper, Veneno, exu, CG12343, Rack1, Lsm10, kin17, rin, CG2685, sm, CG4935, CG6015, CG1965, Spf45, CG14641, bsf, SmD3, SF1, Mtr4,
cactin, Prp40, spt4, Isha, Pep, Cdc5, pea, Neos, Syp, hoip, CG8079, Sf3a1, Slu7, ps, CG15160, nonA-l, Hsc70-4, Cbp20, CG6686, Sf3b2, Acn, Phf5a, obe, nonA, CG30122,
CG31922, CG6179, SmB, Bug22, Sf3b1, sip1, Sf3b5, Cdc27, yps, Prp38, x16, SmD2, Ars2, CG6066, Zn72D, Cdc2rk, CG7564, Srp54, Sf3b6, PQBP1, CG3294, ytr, Es2, Mettl3, Psi,
CG11586, noi, hfp, lark, Dim1, cyp33, U2af38, Smn, Srrm1, SNRPG, CG5641, Rm62, CG10418, CG7483, Bin1, aub, CG34334, SF2, CG4887, CG2931, CG4849, CG6610, CG7907, CG5877, CG3198,
REG, abs, Ref1, aft, snRNP-U1-C, CG5808, CG3436, CG4291, SmD1, CG1677, l(2)37Cb, Pabp2, Prp6, Smu1, SLIRP2

Gene set: mRNA processing (GO:0006397)
